Tissue expression cluster 50: Epididymis - Male reproductive secretion
Homo sapiens, Human Protein Atlas

Genes (86):
- LRCOL1 (leucine rich colipase like 1)
- LCN8 (lipocalin 8)
- CCN6 (cellular communication network factor 6)
- EDDM13 (epididymal protein 13)
- LY6L (lymphocyte antigen 6 family member L)
- ELSPBP1 (epididymal sperm binding protein 1)
- SERPINA2 (serpin family A member 2 (gene/pseudogene))
- DEFB126 (defensin beta 126)
- ENSG00000279983
- WFDC8 (WAP four-disulfide core domain 8)
- SPADH (spermadhesin family member)
- PXYLP1 (2-phosphoxylose phosphatase 1)
- ENSG00000290184
- CES5A (carboxylesterase 5A)
- CAPN6 (calpain 6)
- SPAG11B (sperm associated antigen 11B)
- ENSG00000285547
- PATE1 (prostate and testis expressed 1)
- PGAP2 (post-GPI attachment to proteins 2)
- MUC15 (mucin 15, cell surface associated)
- TRDV3 (T cell receptor delta variable 3)
- DEFB105A (defensin beta 105A)
- EDDM3A (epididymal protein 3A)
- CD52 (CD52 molecule)
- BRS3 (bombesin receptor subtype 3)
- DEFB130B (defensin beta 130B)
- FBXO4 (F-box protein 4)
- DEFB121 (defensin beta 121)
- CRISP1 (cysteine rich secretory protein 1)
- EDDM3B (epididymal protein 3B)
- CLPSL1 (colipase like 1)
- LIPI (lipase I)
- WFDC11 (WAP four-disulfide core domain 11)
- DEFB131B (defensin beta 131B)
- CST11 (cystatin 11)
- DEFB135 (defensin beta 135)
- DEFB108B (defensin beta 108B)
- RNASE13 (ribonuclease A family member 13 (inactive))
- KCNMB2 (potassium calcium-activated channel subfamily M regulatory beta subunit 2)
- ADAM28 (ADAM metallopeptidase domain 28)
- DEFB104A (defensin beta 104A)
- TMEM64 (transmembrane protein 64)
- DEFB106B (defensin beta 106B)
- SPAG11A (sperm associated antigen 11A)
- DEFB115 (defensin beta 115)
- RNASE9 (ribonuclease A family member 9 (inactive))
- SPINK13 (serine peptidase inhibitor Kazal type 13)
- DEFB128 (defensin beta 128)
- SPINT4 (serine peptidase inhibitor, Kunitz type 4)
- TMEM150C (transmembrane protein 150C)
- DEFB132 (defensin beta 132)
- WFDC9 (WAP four-disulfide core domain 9)
- WFDC10A (WAP four-disulfide core domain 10A)
- WFDC13 (WAP four-disulfide core domain 13)
- PATE3 (prostate and testis expressed 3)
- DEFB127 (defensin beta 127)
- PATE2 (prostate and testis expressed 2)
- DEFB112 (defensin beta 112)
- PRR23D1 (proline rich 23 domain containing 1)
- DEFB107B (defensin beta 107B)
- LCN12 (lipocalin 12)
- ABCB5 (ATP binding cassette subfamily B member 5)
- DEFB105B (defensin beta 105B)
- ADAM7 (ADAM metallopeptidase domain 7)
- DEFB110 (defensin beta 110)
- DEFB118 (defensin beta 118)
- TEDDM1 (transmembrane epididymal protein 1)
- DEFB129 (defensin beta 129)
- DEFB130A (defensin beta 130A)
- BSPH1 (binder of sperm protein homolog 1)
- USP51 (ubiquitin specific peptidase 51)
- RCN1 (reticulocalbin 1)
- RNASE12 (ribonuclease A family member 12 (inactive))
- LCN6 (lipocalin 6)
- DEFB114 (defensin beta 114)
- EMILIN3 (elastin microfibril interfacer 3)
- MMP21 (matrix metallopeptidase 21)
- DEFB113 (defensin beta 113)
- BMX (BMX non-receptor tyrosine kinase)
- CLPSL2 (colipase like 2)
- NPFF (neuropeptide FF-amide peptide precursor)
- ADGRG2 (adhesion G protein-coupled receptor G2)
- DEFB131A (defensin beta 131A)
- DEFB107A (defensin beta 107A)
- DEFB106A (defensin beta 106A)
- NPC2 (NPC intracellular cholesterol transporter 2)
